Organism: Homo sapiens
Source: Harmonizome dataset GO Molecular Function Annotations 2023
Set type: molecular function
Association: gene-molecular function associations from curated gene annotations
Measurement: association by literature curation

Genes (14):
NUBPL IREB2 DPH2 PRIM2 RSAD1 ACO2 ISCA2 DPH1 ACO1 SDHB NFU1 EXO5 ETFDH RSAD2

Gene set: 4 iron, 4 sulfur cluster binding
Interacting selectively and non-covalently with a 4 iron, 4 sulfur (4Fe-4S) cluster; this cluster consists of four iron atoms, with the inorganic sulfur atoms found between the irons and acting as bridging ligands. (Gene Ontology, GO_0051539)
Link: http://amigo.geneontology.org/amigo/term/GO:0051539
